# NOC3L

Organism: Homo sapiens
Source: miEAA, NPInter mature

microRNAs (7):
hsa-miR-200b-5p, hsa-miR-200c-3p, hsa-miR-409-5p, hsa-miR-429, hsa-miR-485-3p, hsa-miR-539-3p, hsa-miR-6504-3p
